Phenotype: chitin deposition: decreased (caspofungin)
Species: Saccharomyces cerevisiae S288C
Database: Saccharomyces Genome Database phenotype annotations
Parent terms: is a chitin deposition: decreased

Genes whose perturbation gives this phenotype (1):
- SEC59 (dolichol kinase): conditional, classical genetics, permissive temperature (27°C), caspofungin-induced increase in cell wall chitin content is reduced (3-fold increase) relative to wt PMID:20602334
